Pathway: Axon guidance mediated by netrin
Species: Rattus norvegicus
Database: PANTHER Pathway, Enrichment Map gene sets
Identifier: P00009
Note: members projected from human orthologs

Genes (25):
Ablim1 Dcc Nfatc2 Nfatc3 Nfatc4 Ntn1 Ntn3 Ntng1 Pik3c2a Pik3c2b Pik3cb Pik3cd Pik3cg Pik3r1 Pik3r2 Pik3r3 Pik3r5 Plcg1 Plcg2 Rac1 Rac2 Unc5b Unc5c Unc5d Vasp
